Organism: Homo sapiens
Source: Harmonizome dataset MotifMap Predicted Transcription Factor Targets
Set type: transcription factor
Association: target gene-transcription factor associations predicted using known transcription factor binding site motifs
Measurement: association by computational motif search

Genes (67):
- IL6 (interleukin 6)
- EGR2 (early growth response 2)
- IKBKE (inhibitor of nuclear factor kappa B kinase subunit epsilon)
- MBNL2 (muscleblind like splicing regulator 2)
- TRAF3IP2-AS1 (TRAF3IP2 antisense RNA 1)
- SRC (SRC proto-oncogene, non-receptor tyrosine kinase)
- USP34 (ubiquitin specific peptidase 34)
- IFNB1 (interferon beta 1)
- FREM2 (FRAS1 related extracellular matrix 2)
- GPHN (gephyrin)
- DDR1 (discoidin domain receptor tyrosine kinase 1)
- IL23A (interleukin 23 subunit alpha)
- NFKB2 (nuclear factor kappa B subunit 2)
- ARHGEF40 (Rho guanine nucleotide exchange factor 40)
- HDAC9 (histone deacetylase 9)
- CCN1 (cellular communication network factor 1)
- NFKBIB (NFKB inhibitor beta)
- INSM1 (INSM transcriptional repressor 1)
- NAA15 (N-alpha-acetyltransferase 15, NatA auxiliary subunit)
- G3BP1 (G3BP stress granule assembly factor 1)
- GRIA1 (glutamate ionotropic receptor AMPA type subunit 1)
- CPS1 (carbamoyl-phosphate synthase 1)
- SLC39A1 (solute carrier family 39 member 1)
- ZBTB39 (zinc finger and BTB domain containing 39)
- INHBA-AS1 (INHBA antisense RNA 1)
- KREMEN2 (kringle containing transmembrane protein 2)
- STAU2-AS1 (STAU2 antisense RNA 1)
- ZNF436-AS1 (ZNF436 antisense RNA 1)
- TSLP (thymic stromal lymphopoietin)
- NFKBIZ (NFKB inhibitor zeta)
- PSME1 (proteasome activator subunit 1)
- CHGA (chromogranin A)
- FTHL17 (ferritin heavy chain like 17)
- HOXA-AS3 (HOXA cluster antisense RNA 3)
- VSTM2L (V-set and transmembrane domain containing 2 like)
- PKDCC (protein kinase domain containing, cytoplasmic)
- SOX10 (SRY-box transcription factor 10)
- MMP9 (matrix metallopeptidase 9)
- MIR129-2 (microRNA 129-2)
- SNORD38B (small nucleolar RNA, C/D box 38B)
- SRGAP2 (SLIT-ROBO Rho GTPase activating protein 2)
- CD40 (CD40 molecule)
- TANK (TRAF family member associated NFKB activator)
- MLLT6 (MLLT6, PHD finger containing)
- SH3BGRL2 (SH3 domain binding glutamate rich protein like 2)
- MIER1 (MIER1 transcriptional regulator)
- HLX (H2.0 like homeobox)
- KIRREL2 (kirre like nephrin family adhesion molecule 2)
- ARHGAP44 (Rho GTPase activating protein 44)
- CSF1 (colony stimulating factor 1)
- HMGB1 (high mobility group box 1)
- PIGC (phosphatidylinositol glycan anchor biosynthesis class C)
- PPP1R14C (protein phosphatase 1 regulatory inhibitor subunit 14C)
- CDH24 (cadherin 24)
- ITGB8 (integrin subunit beta 8)
- ANKFN1 (ankyrin repeat and fibronectin type III domain containing 1)
- CEP152 (centrosomal protein 152)
- METTL1 (methyltransferase 1, tRNA methylguanosine)
- ART3 (ADP-ribosyltransferase 3 (inactive))
- N4BP3 (NEDD4 binding protein 3)
- LOC154761 (family with sequence similarity 115, member C pseudogene)
- CALD1 (caldesmon 1)
- MIR4285 (microRNA 4285)
- DLG5-AS1 (DLG5 antisense RNA 1)
- SMG7 (SMG7 nonsense mediated mRNA decay factor)
- MIR17HG (miR-17-92a-1 cluster host gene)
- CNTNAP1 (contactin associated protein 1)

Set: P50:RELA-P65
